Nuclear factor I family (NFI)
Homo sapiens, HGNC gene groups

References: PMID:10831836, PMID:28962832.

Identifier: HGNC group 1985

Members (4):
NFIC, NFIX, NFIA, NFIB
